Gene list: TCF7L2 human tf ARCHS4 coexpression
Species: Homo sapiens
Database: Enrichr library ARCHS4 TFs Coexp
Set type: genes whose expression correlates most with the named gene across public RNA-seq samples
Resource: http://amp.pharm.mssm.edu/archs4

Genes (299):
AASS, ABHD12B, ADAMTS19, ADH5, AEBP2, AK4, ALDH7A1, ANKRD18CP, ANKRD40, ANOS1, ANP32E, APELA, ARF6, ARHGEF10, ARID2, BAG4, BARD1, BCAT1, BEND3, BNIP3P17, C11orf58, C13orf42, C18orf54, C1orf198, C6orf132,
C6orf62, CACHD1, CACUL1, CAPZA1, CARMIL1, CBR4, CCDC138, CCNB1IP1, CCNC, CCNG1, CCNYL1, CDC123, CDC7, CECR2, CENPN, CENPQ, CEP70, CKS2, CNIH4, CNMD, CNOT9, COMMD10, CRIPTO, CRIPTO3, CSNK1A1,
CSNK2A1, CSNK2A2, CTBP2, CTC-260E6.12, CTC-359D24.3, CTD-2311M21.2, CTSV, CTTN, CXADR, CYB5R2, CYP2S1, DCAF13, DCLRE1C, DCPH1, DCUN1D1, DDX52, DEPDC1B, DHX33, DHX36, DNA2, DNAH14, DNAJC16, DNMT3A, DPPA4, DPY30,
DZIP1, EFNA5, EIF2S3, EIF4E, EML4, ENAH, ESF1, ESRP1, ESYT3, ETNK1, EXOSC6, EXOSC8, EXPH5, EXTL2, FAM117B, FAM162A, FANCL, FGFR1, FGFR2, FLVCR1, FOXH1, FZD5, FZD7, GAN, GJC1,
GLB1L3, GPR22, GPX8, GTF2E1, GULP1, H2AZ1, HELLS, HHLA1, HMGB3, HMGN3, HMGN5, HNRNPH1, HSPE1, IAH1, IDH1, IGDCC4, IGF2BP1, IGF2BP3, JADE1, KCTD14, KCTD6, KIF20B, KNOP1, KPNA6, KRTCAP3,
L1TD1, LARP7, LCLAT1, LDHB, LIN28A, LIN7C, LIX1, LRRN1, MAD2L1, MAK16, MAPK1IP1L, METTL5, MFAP2, MGST1, MID1, MIER1, MIR1915HG, MMS22L, MORF4L1, MRGBP, MRPL42, MTA3, MTAP, MTPAP, MYH10,
NAA15, NANOG, NASP, NDUFB4, NECTIN3, NHSL1, NLGN4X, NPM1, NR6A1, NSUN7, NXN, OCLN, OMD, ORC3, OSTC, OTX2, PAFAH1B2, PAICS, PAN3, PAWR, PAX6, PCNP, PGM3, PHACTR2, PHC1,
PIGU, PLEKHG4B, POLR3G, PPAT, PPP1CB, PRDX3, PRPF40A, PRTG, PSAT1, PSIP1, PSMA2, PSMA3, PSMA4, PSMB5, PSMB6, PSMD11, QSER1, RAB33B, RAD54B, RANBP17, RAP2B, RAP2C, RBPMS, RBPMS2, ROR1,
RP11-139K1.2, RP11-240B13.2, RP11-255H23.2, RP11-275F13.3, RP11-434D12.1, RPL39L, RPP30, RPS23P1, RRP15, SALL2, SALL4, SAR1A, SARNP, SBNO1, SEM1, SEMA6A, SEPTIN10, SERINC5, SET, SFRP1, SFRP2, SGO2, SH3D19, SINHCAF, SKIDA1,
SKIL, SLC16A1, SLC2A3, SLC30A6, SLC30A7, SLC39A10, SLC7A3, SLX4IP, SMAD2, SMO, SNRPE, SNRPF, SNRPN, SNX24, SNX7, SOX2, SRGAP2C, SRP9, SRRM1, SRSF10, SRSF3, SRSF6, SSB, SSR1, STRN3,
SUMO1, TBL1XR1, TCEAL8, TCEAL9, TCF7L1, TERF1, TGIF1, THRAP3, TIAL1, TJP1, TLK1, TMEM126B, TMEM170A, TMEM209, TMEM33, TMEM41B, TMEM97, TMEM98, TMTC3, TMX1, TOR1AIP2, TRA2A, TRIAP1, TRIM24, TRIM59,
TRIM71, TSPAN6, TSPYL1, UGP2, UPF3B, USP44, VRTN, VSIG10, WDHD1, WWC2, ZCCHC9, ZFP42, ZIC2, ZIC3, ZIC5, ZMYND8, ZNF121, ZNF286A, ZNF663P, ZNF732, ZNF738, ZNF814, ZNF826P, ZNF90
